# PMC11172960__F4

Organism: Homo sapiens
Source: Harmonizome dataset PFOCR Pathway Figure Associations 2024
Set type: pathway
Association: protein-pathway associations extracted from figures in published literature
Measurement: association by literature curation

Molecular targets of natural product-derived compounds for psoriasis treatment (Pathway Figure Optical Character Recognition, )

Genes (8):
CCL20, CEBPD, NLRP3, RELA, SIRT1, SKP2, STAT1, STAT3

Study: PMC11172960
Link: https://pfocr.wikipathways.org/figures/PMC11172960__F4.html
